Organism: Drosophila melanogaster
Source: FlyBase phenotype annotations (phenotypic class, or the anatomical structure affected)

Genes whose perturbation gives this phenotype (1):
- acj6 (abnormal chemosensory jump 6): acj6<6> (somatic clone) PMID:12553905

Phenotype: antennal glomerulus VM2
